Gene set: Extracellular vesicle mediated signaling in recipient cells
Species: Homo sapiens
Database: Harmonizome dataset WikiPathways Pathways 2024
Link: https://www.wikipathways.org/pathways/WP2870.html
Set type: pathway
Association: protein-pathway associations from curated pathways
Measurement: association by literature curation

Genes (29):
- AKT1 (AKT serine/threonine kinase 1)
- APC (APC regulator of Wnt signaling pathway)
- AXIN1 (axin 1)
- CTNNB1 (catenin beta 1)
- DKK4 (dickkopf Wnt signaling pathway inhibitor 4)
- EGFR (epidermal growth factor receptor)
- ERBB2 (erb-b2 receptor tyrosine kinase 2)
- HGF (hepatocyte growth factor)
- HRAS (HRas proto-oncogene, GTPase)
- KRAS (KRas proto-oncogene, GTPase)
- MET (MET proto-oncogene, receptor tyrosine kinase)
- MFGE8 (milk fat globule EGF and factor V/VIII domain containing)
- MTOR (mechanistic target of rapamycin kinase)
- NRAS (NRAS proto-oncogene, GTPase)
- PROM1 (prominin 1)
- RAF1 (Raf-1 proto-oncogene, serine/threonine kinase)
- SMAD2 (SMAD family member 2)
- SMAD3 (SMAD family member 3)
- SMAD4 (SMAD family member 4)
- TGFA (transforming growth factor alpha)
- TGFB1 (transforming growth factor beta 1)
- TGFB2 (transforming growth factor beta 2)
- TGFB3 (transforming growth factor beta 3)
- TGFBR1 (transforming growth factor beta receptor 1)
- TGFBR2 (transforming growth factor beta receptor 2)
- TGFBR3 (transforming growth factor beta receptor 3)
- TSPAN8 (tetraspanin 8)
- WNT3A (Wnt family member 3A)
- WNT5A (Wnt family member 5A)
